Organism: Sus scrofa
Source: miEAA, miRBase Seed family mature

microRNAs (1):
- ssc-miR-325

microRNA set: CUAGUAG
